Organism: Macaca mulatta
Source: Gene Ontology annotations
Aspect: molecular function
Evidence codes: IBA biological aspect of ancestor; IEA electronic annotation; ISS sequence or structural similarity

Genes annotated directly (5):
- SH3BP4 (SH3 domain binding protein 4): enables, IBA; IEA
- GPSM2 (G protein signaling modulator 2): enables, IBA; IEA
- NGB (neuroglobin): enables, IEA; ISS
- EIF5 (eukaryotic translation initiation factor 5): enables, IBA
- GPSM1 (G protein signaling modulator 1): enables, IBA

Genes annotated directly: enables, IEA (8):
- CHML (CHM like Rab escort protein)
- GDI1
- CCDC88A (coiled-coil domain containing 88A)
- SESN2 (sestrin 2)
- RGS14 (regulator of G protein signaling 14)
- GDI2
- ARHGDIG
- CHM (CHM Rab escort protein)

Further genes annotated to more specific terms (2):
ARHGDIB, ARHGDIA

GO term: GDP-dissociation inhibitor activity
Prevents the dissociation of GDP from a GTPase, thereby preventing GTP from binding.
Identifier: GO:0005092
Synonyms: GDI
Parent terms: is a GTPase regulator activity
Child terms with annotated genes: Rab GDP-dissociation inhibitor activity (2); Rho GDP-dissociation inhibitor activity (3)
